Organism: Homo sapiens
Source: miEAA, NPInter mature

microRNAs (6):
hsa-miR-1306-3p, hsa-miR-378h, hsa-miR-422a, hsa-miR-485-3p, hsa-miR-665, hsa-miR-6884-5p

microRNA set: DNAJC19P5
